# regulation of secretion (GO:0051046)

Organism: Mus musculus
Source: miEAA, GO Annotations indirect mature

microRNAs (10):
- mmu-miR-1199-5p
- mmu-miR-1298-5p
- mmu-miR-205-5p
- mmu-miR-324-3p
- mmu-miR-343
- mmu-miR-362-5p
- mmu-miR-425-5p
- mmu-miR-712-5p
- mmu-miR-758-3p
- mmu-miR-9-5p
